Warburg Effect
Rattus norvegicus, PathWhiz, Enrichment Map gene sets

Identifier: PW000630
Note: members projected from human orthologs

Genes (41):
Aco1 Aco2 Aldob Cs Dhtkd1 Dlat Dld Dlst Eno1 Fh G6pd Gls2 Glud1 Gpi Hk2 Idh1 Idh3a Idh3b Idh3g Mdh1 Mpc1 Pc Pdhb Pfkl Pgam2
Pgk1 Pgls Pklr Pkm Rpia Sdha Sdhb Sdhc Sdhd Slc16a1 Slc1a5 Slc2a2 Suclg1 Suclg2 Taldo1 Tkt
